Organism: Gallus gallus
Source: Gene Ontology annotations
Aspect: molecular function
Evidence codes: IEA electronic annotation

Genes annotated directly (2):
- CROT: enables, IEA
- CRAT: enables, IEA

GO term: carnitine O-octanoyltransferase activity
Catalysis of the reaction: (R)-carnitine + octanoyl-CoA = CoA + O-octanoyl-(R)-carnitine.
Identifier: GO:0008458
Parent terms: is a carnitine O-acyltransferase activity
